# MIR158

Organism: Arabidopsis thaliana
Source: miEAA, miRBase Family precursor

microRNAs (2):
- ath-MIR158a
- ath-MIR158b
